Set: hsa-miR-615-3p
Species: Homo sapiens
Database: Harmonizome dataset TargetScan Predicted Conserved microRNA Targets
Link: http://www.targetscan.org/cgi-bin/targetscan/vert_70/targetscan.cgi?mirg=hsa-miR-615-3p
Set type: microRNA
Association: target gene-microRNA associations predicted using conserved miRNA seed sequences
Measurement: association by computational motif search

Genes (10):
LRRC73, VSTM2L, MEF2A, POLR2F, VIPR1, MAPT, SPNS1, GRIA4, MYLK2, SHANK3
